Organism: Danio rerio
Source: Alliance of Genome Resources disease annotations
Evidence codes: IEA electronic annotation

Associated genes (3):
- rad21a (RAD21 cohesin complex component a): implicated via orthology, IEA based on RAD21 (Hsa), vtd (Dme)
- rad21l1 (RAD21 cohesin complex component like 1): implicated via orthology, IEA based on vtd (Dme)
- rad21b (RAD21 cohesin complex component b): implicated via orthology, IEA based on RAD21 (Hsa), vtd (Dme)

Disease: Cornelia de Lange syndrome 4
A Cornelia de Lange syndrome that has material basis in heterozygous mutation in the RAD21 gene, which encodes a component of the cohesin complex, on chromosome 8q24.
Identifier: DOID:0080508
Synonyms: CDLS4; Cornelia de Lange syndrome 4 with or without midline brain defects
Parent terms: is a autosomal dominant disease; is a Cornelia de Lange syndrome
